Gene list: MP_INCREASED_AORTA_WALL_THICKNESS
Species: Mus musculus
Database: MSigDB 2026.2.Mm, Mammalian Phenotype Ontology
Description: increased depth of the part of the aorta that encloses the luminal space
Exact source: MP:0010996

Members (9):
Cul3, Efemp2, Eln, Fbn1, Lmna, Ltbp4, Mus81, Tgfbr1, Tgfbr2
